Disease: infective endocarditis
Species: Danio rerio
Database: Alliance of Genome Resources disease annotations
Description: An endocarditis that is characterized by inflammation of the endocardium caused by infectious agents.
Identifier: DOID:0060000
Synonyms: infective endocarditides
Parent terms: is a endocarditis; is a bacterial infectious disease; is a fungal infectious disease
Evidence codes: IEA electronic annotation

Associated genes (1):
- tlr1 (toll-like receptor 1): implicated via orthology, IEA based on TLR6 (Hsa)
